# AR (androgen receptor)

Organism: Homo sapiens
Source: ChEA3 tissue library, innate immunity
Content: genes co-expressed with the factor in samples of this tissue

Co-expressed genes (300):
YBX1, FOXJ3, ADCY8, ZFP69B, MAGEB2, DCAF12L1, PRR32, ZMPSTE24, XAGE1A, PCDHB6, XAGE1B, PRR16, TWIST1, BHLHE22, SQLE, KNOP1P1, AGT, LRRC3B, NFYC, SHANK1, NBPF4, INAVA, OTX1, DYNLT5, C3orf80,
CAP1, CYP19A1, CDK6, CTD-2620I22.2, NKX2-4, COL9A2, HMGA1P1, RLF, ZNF117, PPFIBP1, PPP1R2P4, MTSS1, PCDHB8, CITED4, PEX5L, SATB2, NKX6-1, SP9, CARS1P2, YBX1P1, PINLYP, SPATA31F3, CCL21, SPATA31F2P, GLUD2,
ERLIN2, KCNQ4, SHOX2, PTPRK, ZNF280A, ISM1, TMTC1, NOMO1, ALX4, PCDHGA11, RIMS3, TRPM8, CSPG4P13, ROBO4, EI24, FOXE1, AC255361.1, KDM4A, NRG1, ADAMTS8, CACNA1E, FOXL2, CTPS1, TRIT1, SPOCK1,
SGIP1, HDAC9, RP11-726G23.10, SMAP2, PKDCC, CMYA5, CDK20, RAB11FIP5, BARX1, ATP8B2, SPA17, APOC2, KLHL38, DMRT2, GPC3, P3H1, IGFBP3, DMRT3, RP11-3J10.7, ULBP2, TDO2, MEIOB, SYT3, GABRG2, ZFP69,
RGS13, SLC39A14, TTC29, RFX8, MFSD2A, NT5C1A, CAPRIN2, PCM1, ADAMTS15, DUSP9, TBX18, SPNS2, EXO5, BMP8B, WWC2, DNM1, TMEM184C, TKTL1, PCDH20, HYOU1, NKX3-2, RP11-550F7.1, SLC20A2, POLR3D, FAM216B,
SPATA9, HMGA1, ZNF684, PABPC4, COL6A1, ERMAP, KIF21B, UCN2, SEMA3D, LANCL3, CALN1, SEZ6L2, S100A16, OLA1, ENTR1P2, TACC2, PCDHGC3, RP11-685B14.3, MSL3B, RND3, NTSR1, RP5-1052I5.2, SZT2, MAP3K7CL, VAV3,
POU4F2, UST, MDN1, SYNCRIP, PPT1, SLC20A1, ASAP2, TMEM215, SLC22A31, DPF3, WDR3, NLGN4Y, PTGS1, GRIN2D, MYO6, NBPF22P, CDK19, WIPF3, TRIM13, KIF17, GABRR2, RP11-201K10.3, CHRM3, KCNN2, FOXP2,
EIF4G3, HMGN2P6, BX842568.2, SYNJ2, SERPINE2, FAM91A3P, PRDM13, WT1, RADX, NBPF6, TEAD1, ALKAL1, DOCK6, NT5E, TMPRSS11F, CEP170, SH3RF1, HDGF, ABCC6, ZC3H11A, NAP1L1P1, RP11-403I13.9, TBX15, SEC63, RP11-488L18.6,
HS2ST1, CSPG4, SASH1, NOMO3, RP11-344E13.1, FOXD1, AMY1C, LRP8, FIBCD1, RAI14, PNISR, MLNR, ULBP3, HSPE1P3, SLC16A2, TCF12, SPRY2, PRPF38A, ADCY6, BACE1, RPS6KA2, STARD4, CUX2, NPTXR, LINC02881,
PERP, IRGQ, PFKFB4, PHF10, CSDE1, KLHL42, ZNF623, TXNP5, EIF4G2, RAB3GAP2, CCDC144NL, FAT1, ZRANB2, ZFR, TOMM20, ZNF521, PHLDA1, SOX5, PRRC2C, ANKRD11, KRR1, PCLO, MYEOV, FAM86B3P, PARVA,
ACACA, MORC2, MORF4L2, VGLL4, SMARCA2, ASS1, HYDIN2, KREMEN1, XPR1, SLC2A1, POMGNT1, DCTN5, ACVR2A, MEIS3P2, TTC14, DDX17, TANC1, CACNA1A, WDR26, VSIG2, HSPB7, SLC41A1, RP11-347H15.1, ATXN7L3B, ZNF605,
SMYD3, FTH1P15, EVA1A, PPIE, GGTLC4P, SEPTIN8, BPNT2, RFX7, GLIS3, P3H2, SLC25A24P2, ABCA2, DCAF10, RPL7L1, CLSTN2, RNASEH1P1, AFAP1, LARS1, USP49, ASB1, PTPRG, NPIPA1, ZNF385D, SH3GLB1, RPRD1A
